# Spasms

Organism: Homo sapiens
Source: Harmonizome dataset DisGeNET Gene-Disease Associations
Set type: disease
Association: gene-disease associations curated from genetic association studies
Measurement: genetic association by data aggregation from genome-wide association and other genetic association studies

Genes (51):
ACTB, ARHGEF15, ARX, ATP1A3, BRAT1, BSCL2, CACNA2D2, CAMK2G, CASK, CCDC88A, CDKL5, COX8A, CYFIP2, DLG3, DMXL2, DNM1, ERBB4, GABRB3, GNAO1, HCN1, HNRNPU, KCNAB1, KCNQ2, KCNT1, KLHL17,
LIPT1, NECAP1, NEUROD2, NSF, PCDH19, PIGP, PIGQ, PLCB1, SCN1A, SCN1B, SCN2A, SCN3A, SCN8A, SIK1, SLC25A22, SMUG1, SPTAN1, SRGAP2, SRGAP3, STXBP1, TBC1D24, TRIO, UBA5, WWOX, ZEB2,
ZNHIT3

Link: https://www.disgenet.org/browser/0/1/0/C4552072
